microRNA set: GO0030904 retromer complex
Species: Homo sapiens
Database: miEAA, miRWalk GO mature

microRNAs (8):
- hsa-miR-7-5p
- hsa-miR-877-5p
- hsa-miR-107
- hsa-miR-423-5p
- hsa-miR-375-3p
- hsa-miR-373-3p
- hsa-miR-335-5p
- hsa-miR-21-5p
